BETHLEM MYOPATHY 1
Homo sapiens, DisGeNET, all sources

UMLS: C1834674
Class: Disease or Syndrome

Score 0.3 or more (4):
- COL6A1 (collagen type VI alpha 1 chain)
- COL6A3 (collagen type VI alpha 3 chain)
- COL6A2 (collagen type VI alpha 2 chain)
- COL12A1 (collagen type XII alpha 1 chain)

Score below 0.1, mostly text-mined (13):
- DMD (dystrophin)
- LMNA (lamin A/C)
- ANO5 (anoctamin 5)
- CAPN3 (calpain 3)
- DAG1 (dystroglycan 1)
- HSPG2 (heparan sulfate proteoglycan 2)
- LAMB1 (laminin subunit beta 1)
- LEP (leptin)
- SGCG (sarcoglycan gamma)
- VWF (von Willebrand factor)
- ADIPOQ (adiponectin, C1Q and collagen domain containing)
- FKRP (fukutin related protein)
- COL6A5 (collagen type VI alpha 5 chain)
